Organism: Mus musculus
Source: Gene Ontology annotations
Aspect: molecular function
Evidence codes: IBA biological aspect of ancestor; IEA electronic annotation

Genes annotated directly (4):
- Npffr2: enables, IEA
- Pdyn (prodynorphin): enables, IBA
- Penk (preproenkephalin): enables, IBA
- Pnoc (prepronociceptin): enables, IBA

Further genes annotated to more specific terms (6):
Sigmar1, Gnas, Il2, Wls, Gnao1, Grk2

GO term: opioid receptor binding
Binding to an opioid receptor.
Identifier: GO:0031628
Parent terms: is a G protein-coupled receptor binding
Child terms with annotated genes: delta-type opioid receptor binding (1); kappa-type opioid receptor binding (2); mu-type opioid receptor binding (4)
